Organism: Bos taurus
Source: Gene Ontology annotations
Aspect: molecular function
Evidence codes: IBA biological aspect of ancestor; IEA electronic annotation

Genes annotated directly (2):
- GRM5 (glutamate metabotropic receptor 5): enables, IBA
- GRM1 (glutamate metabotropic receptor 1): enables, IEA

GO term: G protein-coupled receptor activity involved in regulation of postsynaptic membrane potential
A G protein-coupled receptor activity occurring in the postsynaptic membrane that is part of a GPCR signaling pathway that positively regulates ion channel activity in the postsynaptic membrane.
Identifier: GO:0099530
Synonyms: G-protein coupled receptor activity involved in regulation of postsynaptic membrane potential
Parent terms: is a G protein-coupled receptor activity
